Organism: Homo sapiens
Source: MSigDB 2026.2.Hs, GO biological process

Members (7):
CD34, CGAS, FGF2, IL6, IL6R, IL6ST, PDGFB

Set: GOBP_PARACRINE_SIGNALING
paracrine signaling
Exact source: GO:0038001
